Organism: Homo sapiens
Source: Enrichr library Rummagene signatures
Set type: gene sets mined from supplementary tables of open-access papers
Resource: https://rummagene.com/

Labelled up (213):
ABHD2 ABRA ACSL3 ACTC1 AEN AKR1C1 AKR1C2 AKR1C3 AKR1C4 ALPK3 AMD1 AMPD3 ANGPTL2 ANKRD1 ANKRD2 ANKRD37 ARHGAP17 ARID5A ARMCX1 ARVCF ASB5 ATF3 ATP1B3 ATP2B1 AUTS2
BACH1 BMAL1 BMPR1A BOK CCN1 CD68 CDC37L1 CDC42EP3 CDKN1A CEP170B CES3 CHST15 CHST3 CLCN5 CLIP1 CNKSR2 COA7 CPEB4 CRIM1 CRY1 CSPG4 CYLD DEPP1 DGKD DIAPH1
DLG5 DNAJA1 DNAJB4 DOK7 DUSP16 DUSP4 DUSP8 DYNLT3 EEIG1 EGR1 EIF2AK3 EIF4E ELN ENAH ENDOD1 ERO1A ERRFI1 ESRRG ETS2 FAM110B FMNL2 FNDC3B FNIP1 FNIP2 FOS
GABARAPL1 GABARAPL3 GADD45A GDNF GPSM2 GSDME HBEGF HHATL HSPA1A HSPA1B HSPB1 HSPB8 IFRD1 IL12RB2 IL1R1 IL6R KBTBD8 KCNC4 KCNQ4 KLF5 KLHL29 KLHL34 KLHL40 KPNA1 LIMS1
LMCD1 LONRF3 LRRC8B MAFF MAFK MAP3K14 MARS2 MAST4 METTL1 MYOG NEDD4 NEXN NFIL3 NFKB2 NNMT NR4A3 NT5DC3 NUDT4 OSBPL8 OSBPL9 OTUD1 P4HA1 PANX1 PCNT PDE4D
PDK4 PEG10 PIM1 PKIG PLEKHA1 PLPP1 PMP22 PNPLA8 PPARGC1A PPFIA4 PPP1R27 PPP2CA PPP2R1B PPTC7 PRKAG2 PRODH PVR RAB15 RALGAPA1 RASSF5 RASSF8 RBM12 RBM20 RCAN1 RETREG1
RHBDF1 RICTOR RND3 RNF115 RNF146 RNF34 RRAS2 RRP12 RUBCN SCN3B SDC4 SDCBP SEC61A1 SGK1 SGMS2 SH2B3 SH3BP5 SIK1 SIK2 SLC15A4 SLC22A5 SLC38A1 SLC3A2 SLC7A1 SLMAP
SMC5 SMG1 SMURF1 SNN SOCS6 SOCS7 SORT1 SPTSSA SRPK2 SRSF10 STRIP2 SYNE1 SYNJ2 TBL1X TBL1Y TGFB2 THOC6 TMEM140 TMEM38B TMEM43 TNFAIP3 TNFRSF12A TNFRSF1B TP63 TRIM38
UBA2 UBE2QL1 USP28 USP54 VEGFA VGLL2 WIPF3 WNT9A XIRP1 XIRP2 ZC3H12A ZMIZ1 ZNF385B

Gene set: PMC6503873-aging-11-101904-s002.xlsx-BL Y Vs CON Y-Up-regulated Genes
Study: PMC6503873
